RF-48
Homo sapiens, Harmonizome dataset COSMIC Cell Line Gene Mutation Profiles

cell line derived from stomach (Catalogue of Somatic Mutations In Cancer)

Set type: cell line
Association: gene-cell line associations by mutation of gene in cell line
Measurement: gene mutation by data aggregation

Genes (441):
AATF, ABCA13, ABL1, ACOT2, ACP2, ACSM4, ADA2, ADAM18, ADAM32, ADAMTS4, ADGRF2P, ADGRF3, ADGRG4, ADGRL2, ADGRL3, ADGRV1, ADNP2, AFDN, AGGF1, AHCTF1, AHNAK, AIFM3, AKAP9, AKNAD1, AKR1C2,
AMH, ANGPTL4, ANK1, ANKAR, ANKRD36C, ANKRD39, ANKS1A, ANO4, ANO5, APOB, ARHGAP15, ARL6IP5, ATP1A2, ATP6V1D, BCR, BDP1, BLOC1S6, BLTP1, BRCA2, BTG3, C1QTNF7, C2CD3, CACHD1, CACNA1A, CACNA1G,
CACNA1S, CACNA2D2, CALCA, CAMK2D, CCDC163, CCDC180, CCNJ, CCSER1, CCT8L2, CD4, CDCP1, CDH18, CDH4, CDK11A, CDK11B, CEL, CELSR1, CEP295, CES4A, CFHR4, CHD5, CHSY3, CIB2, CIC, CILP,
CLCA2, CLDN4, CLEC18B, CLGN, CLIP4, CLVS2, CNDP1, CNGB1, CNKSR3, CNOT12, CNTLN, CNTN3, CNTN5, COG1, COL25A1, COL2A1, COL4A5, COL5A1, CPA4, CPB1, CPNE5, CPT1B, CRTC1, CSMD1, CTC1,
CWH43, CYFIP1, CYFIP2, CYP11B1, CYP3A4, DAPK1, DCAF12L1, DCBLD1, DCC, DCDC1, DCHS1, DDX12P, DDX21, DDX3X, DGCR2, DHRS4, DISP1, DISP3, DMXL2, DNAAF11, DNAH10, DNAH17, DNAH3, DNAH5, DNAH9,
DNAJC13, DYNC1I1, DZIP3, EDN2, EEFSEC, EFCAB6, EHD3, EI24, EIF5B, ENGASE, EPAS1, EPN1, EPPK1, ERCC6, EVPL, EVX2, F3, F9, FAM120AOS, FAM47C, FAT3, FBN1, FCGR1A, FEM1A, FGFR4,
FHDC1, FHIP2B, FIGNL1, FLG, FLII, FN1, FNDC3B, FOCAD, FOXH1, FUT2, GALK1, GALNT8, GARIN4, GGNBP2, GLI1, GLI4, GLRA1, GLTPD2, GNB5, GNPAT, GOLGA6L10, GOLGA8IP, GPR151, GPR35, GRB7,
GRM3, H2BC3, H6PD, HDAC6, HECTD1, HIPK2, HPS1, HPS6, HRH2, HSPG2, IDH3G, IER5L, IFNA2, IFT122, IGF2R, IL16, IL5, INO80E, IPCEF1, IPO7, ITFG1, ITIH6, ITM2A, KATNIP, KCNH7,
KCNJ11, KIAA0408, KIAA1210, KIF3C, KMT5A, KNDC1, KRT78, KRTAP10-2, KRTAP5-2, LEFTY2, LGR6, LIG3, LIN9, LMNB2, LRRC19, LRRC4B, MACC1, MAD1L1, MAMSTR, MAP3K13, MAP3K21, MAP4, MAP7D3, MARCHF10, MARCHF6,
MAST4, MAT2B, MBD3, MCM4, MED12L, MGAT4A, MIB1, MINDY2, MMRN2, MNX1, MPDZ, MROH2B, MTBP, MTCL2, MTMR2, MUC16, MUC17, MUC2, MUC4, MUC5AC, MUC5B, MUC6, MX2, MYBBP1A, MYH6,
MYH9, MYLK3, MYLK4, MYO7B, NAV2, NCS1, NEB, NEK5, NIPA1, NISCH, NLGN1, NLRP5, NOTCH2, NPHP1, NPM1, NPY2R, NR1D2, NR1H4, NR4A1, NRP1, NRXN3, NSD1, OGDHL, OR51B6, OR52A4P,
OSBPL5, OTOA, OTOG, PABIR2, PABPC5, PALLD, PAPLN, PAPPA2, PATZ1, PAX3, PCCB, PCDHA12, PCDHGB3, PCDHGB7, PCSK1, PDGFRA, PER2, PEX2, PKD1L3, PKD2L2, PKDREJ, PLA2G4D, PLEKHA7, PLIN4, PLXNA2,
PLXNB1, PMPCB, POFUT4, POLD3, POLQ, POTEJ, PPM1B, PPM1H, PPP1R15B, PPP1R1C, PRAM1, PRAMEF1, PRAMEF2, PRDM10, PRH2, PRKCB, PRMT6, PRSS8, PTGDR2, PTPA, PTPN12, PTPRT, PWP2, QRICH2, RAB11FIP5,
RAB33A, RBM46, RBMX2, RBP4, RFK, RGS3, RIF1, RNPEPL1, RP1, RPS4Y1, RRP36, RTL8C, RTTN, SALL4, SAMD15, SCN4A, SCN9A, SDAD1, SEMA3A, SERPINB10, SETD1B, SFSWAP, SH2D3C, SH3GL2, SIPA1L2,
SKIC3, SLC11A2, SLC12A4, SLC35A2, SLC40A1, SLC8A3, SLX4, SMPD3, SNTG1, SNTG2, SNX21, SPAG6, SPTAN1, SRCAP, SRSF7, SSBP2, STARD9, STEAP3, STYK1, SUPT5H, SUPT6H, SYNE1, SYNRG, SYT8, TAOK2,
TBC1D12, TBC1D16, TCHP, TCOF1, TECPR1, TECRL, TIAM2, TMED5, TMEM132E, TMEM38A, TNF, TNFRSF17, TNS2, TNS3, TOMM5, TOP2B, TPRKB, TPTE, TRAIP, TRAPPC9, TRIM33, TRIM42, TRIM51, TRIM64B, TSPAN16,
TTC19, TTN, TUBGCP5, UBE2Q1, UBE2U, UBOX5, UBR1, UGT2B15, USH1C, USP11, USP26, UTRN, VCP, VPS54, WDR47, WNK2, XIRP2, XRN1, ZBTB48, ZC3H4, ZCCHC9, ZFHX3, ZFP69B, ZFP90, ZKSCAN1,
ZNF16, ZNF197, ZNF217, ZNF221, ZNF232, ZNF276, ZNF282, ZNF284, ZNF528, ZNF596, ZNF638, ZNF721, ZNF831, ZP4, ZSCAN5C, ZZEF1
